Organism: Homo sapiens
Source: Enrichr library Rummagene transcription factors
Set type: gene sets mined from supplementary tables of open-access papers
Resource: https://rummagene.com/

Genes (1421):
AASDH, AASS, ABCA2, ABCA5, ABCB9, ABCC1, ABCD3, ABCG2, ABR, ABRAXAS1, ACACB, ACADSB, ACAN, ACBD5, ACER3, ACLY, ACSL1, ACSL4, ACSL5, ACSS2, ADAM11, ADAM9, ADAMTS12, ADD3, ADORA1,
AEBP1, AFF1, AGO1, AGO2, AGPS, AGTPBP1, AHCYL2, AK3, AKAP1, AKAP12, AKAP7, AKAP9, ALCAM, ALDH18A1, ALDH1L2, ALDH3B1, ALDH4A1, ALG6, ALKBH8, ALPK1, ALS2, AMMECR1, AMZ2, ANAPC4, ANKFY1,
ANKIB1, ANKRD12, ANKRD13A, ANKRD26, ANKRD28, ANKRD50, ANKRD6, ANLN, ANO10, AOPEP, AP1B1, AP1G1, AP1S3, AP2B1, AP4E1, AP4S1, APAF1, API5, ARB2A, ARCN1, ARFGEF1, ARFGEF2, ARFIP1, ARHGAP10, ARHGAP12,
ARHGAP24, ARHGAP30, ARHGAP32, ARHGAP4, ARHGAP42, ARHGAP44, ARHGAP5, ARHGAP6, ARHGEF11, ARHGEF26, ARHGEF7, ARID2, ARMC9, ARMH3, ARNT, ARNT2, ASAP1, ASB2, ASPN, ATAD1, ATAD2, ATAD2B, ATE1, ATF2, ATF7,
ATF7IP, ATG16L1, ATG2A, ATG4C, ATL2, ATOSA, ATP10D, ATP11A, ATP11B, ATP11C, ATP13A3, ATP2B1, ATP2B4, ATP5F1C, ATP6V0A1, ATP8A1, ATP9A, ATRX, ATXN7L3, AURKA, AXL, B4GALT6, BAALC, BAZ2A, BAZ2B,
BBS4, BBS9, BBX, BCAS3, BCL9L, BDP1, BEST1, BIRC8, BLM, BLTP2, BLTP3A, BLTP3B, BMF, BMP2K, BNC2, BNIP2, BORA, BRD10, BROX, BRSK1, BTBD3, BTBD7, BTBD9, BTN2A1, BTN2A2,
BTN2A3P, BUB1, C4A, C4B, C4B_2, CA14, CAB39, CACNA2D4, CAD, CALCRL, CALD1, CAMKK2, CAMSAP1, CAMSAP2, CAMTA2, CAND1, CAP2, CARMIL3, CASKIN2, CASP2, CASP3, CASP8AP2, CASZ1, CBFA2T2, CCDC125,
CCDC138, CCDC51, CCDC69, CCDC77, CCDC82, CCDC9B, CCL28, CCNF, CCNG2, CCNJ, CCT6B, CD101, CD109, CD247, CD48, CD79B, CD99L2, CDC25A, CDC42BPA, CDC42SE2, CDC7, CDH1, CDH19, CDH3, CDK19,
CDK5RAP1, CDK5RAP2, CDON, CELF2, CEMIP2, CENPP, CEP135, CEP162, CEP70, CEPT1, CFAP20DC, CHAMP1, CHD1, CHD1L, CHD3, CHD4, CHD6, CHD8, CHEK1, CHEK2, CHIC1, CHM, CHN2, CIPC, CIT,
CKAP2L, CLASP2, CLCF1, CLCN5, CLCN7, CLDN7, CLDND1, CMIP, CMTR2, CNEP1R1, CNOT1, CNOT10, CNOT6, COG3, COG4, COL13A1, COMT, COPB2, COX10, CPD, CPEB4, CPLANE1, CPLX1, CPM, CPNE3,
CPNE8, CPS1, CRACD, CRBN, CREB3L2, CRPPA, CSDE1, CSE1L, CTCF, CTDSPL2, CTH, CUBN, CUL1, CUL2, CUL4A, CUL4B, CWF19L1, CYB561A3, CYB561D1, CYB5R2, CYFIP1, CYP26B1, CYP4V2, DAAM1, DAPK1,
DBF4, DBNDD1, DCAF17, DCAF4, DCAF4L1, DCAF4L2, DCAF7, DCLRE1C, DCP1A, DCP2, DCUN1D2, DDIAS, DDX3X, DDX6, DENND10, DENND10P1, DENND1C, DENND2B, DENND4C, DENND5B, DEPDC1, DESI2, DGCR8, DGKD, DGKZ,
DHRS13, DHX32, DHX35, DHX38, DHX40, DHX57, DIAPH1, DIAPH3, DICER1, DIP2B, DIS3L, DIXDC1, DLC1, DMTF1, DMXL1, DMXL2, DNAAF9, DNAJC16, DNAJC27, DNAJC28, DNAJC3, DNM3, DNMBP, DNMT1, DNMT3A,
DNMT3B, DOCK8, DOCK9, DOK1, DOP1B, DRC9, DTNA, DTNB, DTX3L, DUS2, DUSP19, DYM, DYNC1LI2, DYNC2H1, DYRK1A, DZIP3, E2F7, EAF1, ECT2, EDARADD, EDN1, EGLN3, EIF2AK2, EIF2AK4, EIF4G2,
EIF4H, ELMO2, ELP1, EML4, ENC1, ENPP2, ENTPD1, EOGT, EPAS1, EPB41, EPB41L2, EPB41L3, EPB41L5, EPS15, EPS8, EPS8L2, ERBB3, ERBIN, ERC1, ERCC4, ERLIN1, ERMP1, ESR1, ETS1, ETV5,
EXD2, EXOC2, EXOC4, EXOC5, EXOC6, EZH1, FAM111A, FAM120A, FAM131B, FAM133A, FAM133B, FAM135A, FAM13A, FAM174B, FAM193A, FAM219A, FAM53C, FANCD2, FANCM, FAS, FASTKD3, FAXDC2, FBL, FBXL2, FBXL5,
FBXO11, FBXO28, FBXW7, FCHO2, FCHSD2, FCMR, FCSK, FDFT1, FER, FES, FEZ1, FGD4, FGD6, FIGNL1, FILIP1, FKTN, FLNB, FLRT2, FLT3LG, FMO5, FNBP1, FNBP1L, FNDC3B, FOXN3, FOXO3,
FOXP1, FOXRED2, FRMD4B, FRMD6, FRS2, FRYL, FTO, FYB1, G2E3, GALNT10, GAPVD1, GARIN2, GARNL3, GAS7, GASK1B, GATA2, GATA3, GCC2, GCFC2, GCH1, GCNT2, GDAP1, GDPD5, GEMIN5, GGT1,
GGT2P, GGT3P, GGTLC1, GGTLC2, GGTLC3, GJC1, GK5, GLI3, GLMP, GMEB1, GMEB2, GMFB, GNA13, GNB4, GNE, GNS, GOLGA1, GON4L, GPAM, GPD2, GPR155, GPSM2, GRAP2, GSKIP, GSN,
GSTCD, GTF2H3, GUCD1, GYS1, GZF1, HACE1, HAUS6, HBP1, HDAC6, HDAC9, HEATR1, HECTD1, HECTD2, HELLS, HERC1, HERC3, HES6, HID1, HIP1, HIPK1, HMBOX1, HMGB1, HMGCR, HMGCS1, HMMR,
HNRNPUL1, HPGD, HPS3, HPS5, HR, HSD17B4, HSDL2, HSF2BP, HSP90B1, HSP90B2P, HSPA1L, HSPA4L, HSPG2, HYAL2, IARS1, IBTK, IFNGR1, IFNLR1, IFT122, IFT140, IFT172, IFT88, IKBKB, IL16, IL17RE,
IL1B, INCENP, INPP4A, INPP5B, INPP5F, INTS14, INTS2, INTS7, IP6K1, IPO8, IQCE, IQGAP1, IQGAP2, IQSEC2, IRAK4, IREB2, IRF4, IRGQ, ITCH, ITGA6, ITGAV, ITGB1, ITGB7, ITSN1, JAK1,
JAM2, JAML, JDP2, KANK2, KANSL1L, KANSL3, KAT7, KBTBD4, KCNAB2, KCNIP2, KCNJ14, KCNK7, KCTD20, KCTD9, KDM2B, KDM3A, KDM4B, KDM4C, KDM7A, KHDC4, KIAA0319L, KIAA0753, KIAA0930, KIAA1549, KIAA1755,
KIF11, KIF13B, KIF14, KIF15, KIF16B, KIF1B, KIF20B, KIF21A, KIF26B, KIF2C, KIF3A, KIF3B, KIF5C, KIFAP3, KLC3, KLF11, KLHDC1, KLHL2, KLHL20, KLHL8, KMT2E, KPNA6, KREMEN1, KRT8, LAMA1,
LAMB3, LANCL1, LARP4, LARS2, LATS1, LATS2, LDLR, LDLRAP1, LEMD3, LETM2, LGR4, LIG4, LIMA1, LIMK1, LIMK2, LIMS1, LIMS2, LIN54, LIN7C, LIPA, LMBRD1, LMLN, LNPK, LNX1, LOXL3,
LPCAT3, LPIN1, LRBA, LRIG3, LRP12, LRRC37A, LRRC37A2, LRRC37A3, LRRC37B, LRRC8D, LYPD1, LYPLA1, MACF1, MAD1L1, MAFG, MAGI3, MAGT1, MALT1, MAML3, MANBA, MANSC1, MAP2K4, MAP2K5, MAP3K7CL, MAP4,
MAP4K3, MAPKAPK3, MAPKBP1, MARCHF7, MARF1, MBNL1, MBNL2, MBOAT1, MBP, MBTPS1, MCF2L, MCMDC2, MCOLN2, MCPH1, MDM2, MDM4, MED1, MED12, MED23, METAP1, MFAP3, MFAP3L, MFF, MFN2, MFSD1,
MFSD8, MGA, MGME1, MIB1, MICAL1, MICU1, MID1, MIER3, MINDY2, MINDY3, MIOS, MITF, MKNK2, MKRN2, MLLT3, MME, MMP19, MMS22L, MNMIP1, MOB3A, MORC4, MRTFA, MRTFB, MSH6, MSL2,
MSR1, MSRB3, MTA2, MTCL2, MTDH, MTERF1, MTERF2, MTF2, MTFR1, MTHFR, MTHFS, MTM1, MTMR10, MTMR9, MTR, MTREX, MTRR, MTUS1, MXD1, MYBL1, MYLK, MYO10, MYO18A, MYO1C, MYO5A,
MYO9A, MZF1, NAA35, NADK, NADK2, NAGS, NAPB, NAPG, NAT10, NAV1, NAV3, NBEA, NCAPD2, NCAPD3, NCEH1, NCKAP5, NCKAP5L, NCOA1, NCOA3, NCOA4, NCOA7, NCSTN, NDRG3, NEDD1, NEDD4L,
NEK6, NEK9, NEMF, NEMP1, NET1, NETO2, NF1, NF2, NFIA, NFIC, NFRKB, NHSL1, NIN, NIPA1, NIPBL, NKIRAS1, NMD3, NME6, NNT, NOL11, NOSTRIN, NPAT, NPC1, NPLOC4, NR2F2,
NR4A3, NRAS, NRDC, NRDE2, NSF, NT5C2, NUBPL, NUDT12, NUMB, NUP155, NUP214, NUP50, NUP58, NUP98, NXPE3, NXT2, OCRL, OGDH, OGT, OLFML2A, ORC1, OSBPL1A, OSBPL8, OSGIN2, P2RX7,
P4HA3, PADI2, PALS1, PAPOLA, PAPOLG, PAQR3, PARN, PARP14, PARPBP, PASK, PAX6, PBLD, PBRM1, PC, PCCA, PCDH18, PCMTD1, PCNX1, PCYT2, PDE3B, PDE4D, PDE5A, PDE7A, PDE8A, PDLIM5,
PDPK1, PDPK2P, PDSS2, PDZRN3, PELI3, PEX1, PFKM, PGAP1, PGAP6, PHF3, PHF6, PHIP, PHTF2, PI4KB, PIGA, PIGB, PIGN, PIGW, PIK3AP1, PIK3C2A, PIK3C2B, PIK3C3, PIK3R1, PIK3R3, PIP5K1A,
PITPNB, PITRM1, PKD1L1, PKD2, PKIG, PKN2, PKNOX2, PLA2G15, PLA2G4A, PLCB3, PLCD4, PLCL1, PLEC, PLEKHA2, PLEKHA5, PLEKHA8, PLEKHA8P1, PLEKHG3, PLEKHG4, PLEKHH1, PLEKHM1, PLEKHO2, PLK4, PLXNA1, PLXNA2,
PLXNC1, PMEPA1, PMS1, PNPLA7, PNPLA8, PNPO, POGK, POGZ, POLE, POLE2, POLK, POLQ, POLR2B, POLR3B, POLR3E, POP1, POPDC2, POT1, POU2F2, PPARD, PPARG, PPARGC1B, PPFIA1, PPFIBP1, PPFIBP2,
PPIP5K2, PPME1, PPP1R12A, PPP1R9A, PPP2R5D, PPP3CA, PPP4R3B, PPP6R3, PRDM10, PRDM2, PREX1, PRIMPOL, PRKAB2, PRKAG2, PRKCH, PRKCI, PRMT3, PRMT9, PROSER1, PRRC2B, PSAP, PSD3, PSMD2, PTBP1, PTBP2,
PTCD2, PTCH1, PTK2, PTK2B, PTPA, PTPDC1, PTPN13, PTPN23, PTPN4, PTPRB, PTPRF, PTPRG, PTPRM, PTPRZ1, PUM1, PUM2, PXYLP1, PYROXD1, QTRT2, R3HCC1L, RAB17, RAB23, RAB27A, RAB30, RABGAP1L,
RAD54L, RAD54L2, RAI14, RALB, RALGAPA1, RALGAPB, RANBP2, RAP1GAP, RASA1, RASA3, RASGRP2, RASGRP3, RASSF2, RASSF8, RAVER2, RBL2, RBM26, RBM33, RBM41, RBPJ, RBSN, RC3H2, RCAN2, RCBTB2, RDX,
RELCH, RERE, RESF1, REST, RFWD3, RGS19, RGS20, RGS3, RHOBTB1, RIC1, RICTOR, RIN3, RLF, RNASEL, RNF14, RNF168, RNF170, RNF185, RNF213, RNF216, RNF38, RNF6, RNGTT, RNMT, RO60,
RPH3AL, RPRD1B, RPS24, RPS6KA1, RPS6KB1, RPS6KC1, RPTOR, RRAS2, RRN3, RRN3P2, RSPH3, RTKN2, RTN1, RTN4R, RTTN, RUFY2, RUNDC1, RUNX1, S100A13, S100A16, SACM1L, SAMD11, SAMD9L, SANBR, SASH1,
SASS6, SATB2, SBF2, SBNO2, SCAF4, SCAI, SCAMP1, SCAMP5, SCFD1, SCIMP, SCOC, SCUBE3, SEC14L1, SEC16A, SEC24A, SEC61A1, SEC61A2, SECISBP2, SECISBP2L, SECTM1, SEMA4F, SEMA6A, SEMA6D, SENP2, SENP7,
SEPSECS, SEPTIN3, SEPTIN8, SEPTIN9, SERINC1, SERPINA3, SERPINB9, SETX, SFMBT2, SFXN3, SGCD, SGMS2, SGPL1, SH2D2A, SH3BGR, SH3BP2, SH3BP4, SH3PXD2A, SHC1, SHC4, SHOC2, SHROOM2, SIAH1, SIDT2, SIGIRR,
SIK3, SINHCAF, SIPA1L1, SIPA1L2, SIRPB1, SIRPG, SIRT1, SKAP1, SKAP2, SKIC2, SKP2, SLC10A7, SLC11A2, SLC12A2, SLC12A6, SLC16A10, SLC17A5, SLC18B1, SLC19A1, SLC19A2, SLC20A2, SLC23A2, SLC24A1, SLC25A25, SLC25A30,
SLC25A36, SLC25A44, SLC25A45, SLC26A11, SLC29A1, SLC30A6, SLC35A3, SLC35B4, SLC35D4, SLC37A3, SLC38A2, SLC38A9, SLC39A10, SLC41A1, SLC44A3, SLC45A2, SLC4A7, SLC6A15, SLC9A1, SLC9A6, SLC9A8, SLC9B2, SLCO4A1, SLF1, SLITRK2,
SMAD3, SMAP2, SMARCA2, SMARCA4, SMARCAD1, SMARCC1, SMC2, SMC5, SMCHD1, SMG6, SNCA, SND1, SNRK, SNRNP200, SNX10, SNX13, SNX14, SOCS6, SORBS3, SOS2, SOX10, SP1, SPACA9, SPAST, SPATA7,
SPEN, SPIRE1, SPRED2, SPTB, SPTBN1, SRBD1, SRCAP, SRGAP1, SRP68, SRPK1, SRPK2, ST3GAL3, ST6GAL1, ST6GALNAC3, STAG2, STAG3, STAT2, STAT3, STAT5A, STAT6, STAU2, STEAP4, STIM1, STK35, STK38L,
STK4, STRA6, STRIP2, STRN, STRN3, STX2, STXBP4, SUCLG2, SUCO, SUFU, SUGCT, SUPT16H, SUZ12, SYNE1, SYNGR2, SYNJ1, SYNM, SYTL1, SYTL2, SYTL4, TAB2, TACC1, TAF1, TAF1L, TANC1,
TAOK2, TAPT1, TARS1, TASOR, TASOR2, TBC1D13, TBC1D14, TBC1D16, TBC1D19, TBC1D22B, TBC1D23, TBC1D4, TBCK, TBL1XR1, TBXAS1, TCEA1, TDG, TDRD7, TEAD1, TECPR2, TEF, TENT4A, TERF1, TESK2, TET2,
TEX10, TFAP2A, TFRC, TGFA, TGFBR1, TGFBR3, TGM2, THADA, THEM4, TIAM1, TIAM2, TIMM50, TLK1, TLN2, TLR3, TM6SF1, TMC6, TMC8, TMEM131L, TMEM135, TMEM144, TMEM168, TMEM260, TMEM62, TMEM63B,
TMEM79, TMEM94, TNKS, TNPO1, TNPO2, TNRC6A, TNS1, TOGARAM1, TOM1L2, TOP3A, TOP3B, TOPORS, TP53BP2, TPD52L2, TPK1, TPM1, TRAF1, TRAF3IP2, TRAF3IP3, TRAF5, TRAPPC11, TRIM33, TRIM37, TRIM68, TRIP11,
TRIP12, TRMT9B, TRPM7, TRPV1, TSLIG3A, TSPAN4, TTBK2, TTC13, TTC19, TTC21A, TTC33, TTC39A, TTC7A, TTN, TTPAL, TUBGCP2, TUG1, TUT7, TXNDC16, TYW1, TYW1B, UBA3, UBAP2, UBE2W, UBE3D,
UBR2, UBR3, UBR5, UBXN4, UEVLD, UGGT2, UGP2, UHRF1, ULK4, UNC5B, UPF1, USP16, USP22, USP28, USP3, USP32, USP33, USP37, USP40, USP6, USP7, USPL1, VAV3, VCL, VLDLR,
VMP1, VPS41, VPS50, VPS54, VRK2, VXN, WAPL, WARS2, WASHC4, WASHC5, WDFY3, WDHD1, WDR19, WDR35, WDR37, WDR44, WDR48, WDR5, WDR59, WDR6, WDR73, WDR75, WEE1, WRN, WWC2,
WWP2, XIAP, XPO1, XPO7, XRCC3, XRCC6, XRN1, XRN2, YES1, YTHDF3, YY1AP1, ZBTB10, ZBTB20, ZBTB22, ZBTB24, ZBTB40, ZBTB43, ZBTB49, ZDHHC13, ZDHHC5, ZDHHC7, ZDHHC8, ZEB2, ZFAT, ZFP1,
ZFP30, ZFP64, ZFR, ZFX, ZFYVE16, ZFYVE19, ZFYVE26, ZGRF1, ZKSCAN1, ZMAT3, ZMYM4, ZMYM6, ZMYND11, ZNF106, ZNF12, ZNF124, ZNF136, ZNF143, ZNF146, ZNF2, ZNF260, ZNF266, ZNF274, ZNF277, ZNF35,
ZNF398, ZNF431, ZNF445, ZNF45, ZNF507, ZNF532, ZNF561, ZNF562, ZNF566, ZNF607, ZNF623, ZNF644, ZNF670, ZNF689, ZNF7, ZNF791, ZNF880, ZSCAN20, ZSCAN22, ZWILCH, ZYG11B

Gene set: PMC4989457-13073 2016 339 MOESM3 ESM.xls-MITF Q1 Vs Q4-hugo Id MITF
Study: PMC4989457
